NON RARE IN EUROPE: Immunoglobulin A deficiency ORPHA:69127
Homo sapiens, Enrichr library Orphanet Augmented 2021

Set type: genes associated with a disease
Resource: http://www.orphadata.org/

Genes (101):
TIGIT, IGHM, IGHG1, FGD2, SEPTIN1, IGHA1, SCIMP, IGLL5, SLAMF6, RASAL3, TNFRSF17, P2RY8, CD19, CD79B, CD79A, ITGB7, TBC1D27P, TCL1A, TESPA1, TBC1D10C, TRAF3IP3, LAX1, TNFRSF13C, SP140, CR2,
CD180, FCRL5, LILRA4, FCRL2, TNFRSF13B, TBX21, CLEC17A, IGHD, ACAP1, HVCN1, IL2RG, IRAG2, LY9, IGLC3, SASH3, IGHG3, IGHG2, IKZF3, POU2AF1, CEACAM21, WDFY4, ZBP1, IGLC2, SLAMF1, FCRL3,
LY86, BTLA, NCF1B, IGHA2, CD37, MS4A1, PAX5, STAP1, IGHGP, FCRLA, RCSD1, ARHGAP9, FCER2, CD53, MZB1, FCRL1, JCHAIN, BLK, IRF4, CD22, NCF1, MAP4K1, PLEK, NCF1C, LILRB1,
PRAMENP, ARHGAP30, SPIB, P2RY10, PTPRCAP, CXCR3, CYTIP, PNOC, IGKC, CD48, BTK, RHOH, SNX20, RIPOR2, FCGR2B, IGLC1, CLECL1, SIT1, MYO1G, CPNE5, TLR10, NAPSB, TLR7, IL21R, TAGAP,
IL16
